Organism: Homo sapiens
Source: ChEA3 tissue library, ovary
Content: genes co-expressed with the factor in samples of this tissue

Co-expressed genes (300):
PPHLN1, GPATCH11, NARS2, COPZ1, TAF1B, TMEM184C, PCNP, SCAF11, PRIMPOL, KCTD9, RSL24D1, TMEM126A, AURKAP1, COX7A2L, PRELID3B, LARP4, NDUFA5, TMEM106C, COA6, SLF1, LIN9, ZBTB33, ASNSD1, BTF3L4P2, C4orf46,
UCHL5, CCDC59, GTF3C3, GRPEL2, TRMT10C, MRPS35, RFC3, SRP9, MRPL35, FASTKD1, TBC1D15, TPD52, OSGEPL1, DUT, MZT1, ORMDL1, SASS6, MRPS30, PDCD10, EIF3M, MIS12, PARPBP, CRIPT, THAP2, TADA1,
HTR1D, TAF9B, COIL, INTS14, CEP20, MYCBP, TRUB1, RSL1D1, GMNN, SEC62, FUNDC1, PAIP1, YEATS4, API5, TWF1, CEBPZ, BRIX1, CHMP5, TXNL1, MORF4L1, TMEM69, PTER, FASTKD2, ZFAND1, PDSS2,
PDIK1L, AK2, PUS3, HAT1, CCDC121, HSPD1, TRAPPC13, RPL35A, RINT1, RAD1, PBK, HACD2, UBE3D, ZDHHC6, HAUS6, FANCB, SLC38A2, MOB4, GABPA, C5orf24, POLR2K, RPS27, KANSL2, OTULINL, CIAO2A,
RIMOC1, CDK1, CNIH1, SUCLG1, POLR2M, RPS3A, ATG5, C4orf33, TFB2M, XPOT, PRKRA, WDR5B, UBE2N, ARFIP1, UBE2A, PPP4R3B, CENPS-CORT, RHEB, IFRD1, UQCRC2, DCK, TMBIM6, DCLRE1A, DPM1, RAET1E,
MEAF6, ZFAND6, RP11-353H3.1, NT5C3A, NDC1, SRSF3, TFAM, DCUN1D1, RNF138, ZNF845, MANEA, MBD4, MED21, DRAM2, MRPL44, ASTE1, RP11-296A16.1, NUDT12, ITGB1BP1, XRCC5, PIERCE2, MAGOHB, SUMO1, FYTTD1, ZMPSTE24,
SHLD3, FARSB, CGGBP1, TFG, STAMBP, HNRNPLL, SNX16, VTA1, PPA1, IKZF5, RAB10, ALPI, PNO1, PERP, RAD51AP1, ECHDC1, GHITM, RP11-463H24.1, PPP2R2A, CCDC43, RLIM, COPB2, CBR4, NCK1, ANAPC10,
CD55, CDK4P1, HAX1, C5orf22, SLC25A46, MTNAP1, CNBP, RAB5A, MIX23, FASTKD3, CA9, TSN, CCNT1, CTDSPL2, PPP1R2, C18ORF21, BZW1, SINHCAFP1, THUMPD3, PSMD10, BFAR, TOMM6, RP11-567G24.1, RAB2A, TMED7,
CRIPTOP6, NEDD1, CBX3, KMT5B, FANCL, PAWR, HPF1, EPRS1, MASTL, MRPL33, FHL5, C5orf34, SSB, CALM2, AC073063.10, PPIL1, FOXN2, YIPF5, TBC1D23, ZNF221, ZNF146, PSMG2, RPAP3, RPL39, MTHFD2,
HSBP1L1, EIF1AX, PDHA1, CENPQ, METTL18, VPS29, USP1, NFE2L2, MTATP6P20, PTP4A1, LMAN1, YTHDF2, TMEM267, TRMT61B, SPTY2D1, SARNP, EIF3J, NCBP2, MRPL3, ALG10B, SRI, CPSF3, ILF2, ACTL6A, LZIC,
ASZ1, FGD5P1, HSPA14, NUSAP1, UBE2D2, CCNC, NAA50, RBIS, MFF, RP3-399J4.4, NDRG3, ERGIC2, SBDS, GPD1L, DSTN, FAM204A, RFC4, POLR3F, COMMD2, USP39, COX5A, TMED2, PRDX4, NMD3, RPL15,
DDX50, SLC71A1, SLC38A1, C8orf33, SREK1IP1, CCNB2, PGK1, TEFM, SYPL1, TPRKB, THAP10, WDR89, MRPS10, ATP5PO, NIPSNAP2, LRPPRC, CWC22, ATP6V1E1, AF121897.4, OR4C14P, HSD17B12, ERI2, TAF7, ARV1, TMEM128

Transcription factor: ATF1 (activating transcription factor 1)
